Disease: Duchenne muscular dystrophy
Species: Danio rerio
Database: Alliance of Genome Resources disease annotations
Description: A muscular dystrophy that has material basis in X-linked mutations in the DMD gene found on the X chromosome. It is characterized by rapidly progressing muscle weakness and muscle atrophy initially involving the lower extremities and eventually affecting the whole body. It affects males whereas females can be carriers. The symptoms start before the age of six and may appear at infancy.
Identifier: DOID:11723
Synonyms: childhood pseudohypertrophic muscular dystrophy; DMD; Duchenne and Becker muscular dystrophy; Duchenne-Becker muscular dystrophy; Duchenne type progressive muscular dystrophy; DYSTROPHINOPATHIES
Parent terms: is a X-linked recessive disease; is a muscular dystrophy
Evidence codes: IEA electronic annotation; TAS traceable author statement

Associated genes (51):
- nos1 (nitric oxide synthase 1 (neuronal)): marker via orthology, IEA based on NOS1 (Hsa)
- cacna1fa (calcium voltage-gated channel subunit alpha1 Fa): implicated via orthology, IEA based on egl-19 (Cel)
- sntg1 (syntrophin, gamma 1): implicated via orthology, IEA based on stn-2 (Cel)
- myf5 (myogenic factor 5): implicated via orthology, IEA based on hlh-1 (Cel)
- capn2l (calpain 2, (m/II) large subunit, like): implicated via orthology, IEA based on clp-1 (Cel)
- snta1 (syntrophin, alpha 1): implicated via orthology, IEA based on stn-1 (Cel)
- myf6 (myogenic factor 6): implicated via orthology, IEA based on hlh-1 (Cel)
- dtnba (dystrobrevin, beta a): implicated via orthology, IEA based on dyb-1 (Cel)
- pla2g6 (phospholipase A2, group VI (cytosolic, calcium-independent)): marker via orthology, IEA based on PLA2G6 (Hsa)
- capn2b (calpain 2, (m/II) large subunit b): implicated via orthology, IEA based on clp-1 (Cel)
- dtna (dystrobrevin, alpha): implicated via orthology, IEA based on dyb-1 (Cel)
- utrn (utrophin): implicated via orthology, IEA based on Dys (Dme), dys-1 (Cel)
- capn1a (calpain 1, (mu/I) large subunit a): implicated via orthology, IEA based on clp-1 (Cel)
- capn12 (calpain 12): implicated via orthology, IEA based on clp-1 (Cel)
- stub1 (STIP1 homology and U-Box containing protein 1): implicated via orthology, IEA based on chn-1 (Cel)
- cacna1c (calcium voltage-gated channel subunit alpha1 C): implicated via orthology, IEA based on egl-19 (Cel)
- capn2a (calpain 2, (m/II) large subunit a): implicated via orthology, IEA based on clp-1 (Cel)
- myod1 (myogenic differentiation 1): implicated via orthology, IEA based on hlh-1 (Cel)
- cacna1sb (calcium voltage-gated channel subunit alpha1 Sb): implicated via orthology, IEA based on egl-19 (Cel)
- myog (myogenin): implicated via orthology, IEA based on hlh-1 (Cel)
- dag1 (dystroglycan 1): marker via orthology, IEA based on DAG1 (Hsa)
- eml5 (EMAP like 5): implicated via orthology, IEA based on elp-1 (Cel)
- capn3a (calpain 3a, (p94)): implicated via orthology, IEA based on clp-1 (Cel)
- ctss2.2 (cathepsin S, ortholog 2, tandem duplicate 2): implicated via orthology, IEA based on Ctss (Mmu)
- capn1 (calpain 1): implicated via orthology, IEA based on clp-1 (Cel)
- eml1 (EMAP like 1): implicated via orthology, IEA based on elp-1 (Cel)
- slc6a5 (solute carrier family 6 member 5): implicated via orthology, IEA based on snf-6 (Cel)
- capn8 (calpain 8): implicated via orthology, IEA based on clp-1 (Cel)
- si:ch211-202f3.4 (si:ch211-202f3.4): implicated via orthology, IEA based on clp-1 (Cel)
- zgc:136872 (zgc:136872): implicated via orthology, IEA based on clp-1 (Cel)
- nos1apa (nitric oxide synthase 1 (neuronal) adaptor protein a): implicated via orthology, IEA based on dyc-1 (Cel)
- kcnma1a (potassium calcium-activated channel subfamily M alpha 1a): implicated via orthology, IEA based on slo-1 (Cel)
- timp2b (TIMP metallopeptidase inhibitor 2b): marker via orthology, IEA based on TIMP2 (Hsa)
- dmd (dystrophin): implicated, TAS (ta222a) PMID:36289662; TAS (ta222a) PMID:15298547; TAS (ta222a) PMID:33808773; 22 more | marker via orthology, IEA based on DMD (Hsa) | implicated via orthology, IEA based on DMD (Hsa), Dmd (Mmu)
- zgc:162184 (zgc:162184): implicated via orthology, IEA based on clp-1 (Cel)
- cacna1fb (calcium voltage-gated channel subunit alpha1 Fb): implicated via orthology, IEA based on egl-19 (Cel)
- itga7 (integrin subunit alpha 7): implicated via orthology, IEA based on ITGA7 (Hsa)
- cacna1da (calcium voltage-gated channel subunit alpha1 Da): implicated via orthology, IEA based on egl-19 (Cel)
- sntb1 (syntrophin, basic 1): implicated via orthology, IEA based on stn-1 (Cel)
- capn1b (calpain 1, (mu/I) large subunit b): implicated via orthology, IEA based on clp-1 (Cel)
- si:ch211-202f3.3 (si:ch211-202f3.3): implicated via orthology, IEA based on clp-1 (Cel)
- timp2a (TIMP metallopeptidase inhibitor 2a): marker via orthology, IEA based on TIMP2 (Hsa)
- ctss1 (cathepsin S, ortholog 1): implicated via orthology, IEA based on Ctss (Mmu)
- nos1apb (nitric oxide synthase 1 (neuronal) adaptor protein b): implicated via orthology, IEA based on dyc-1 (Cel)
- eml2 (EMAP like 2): implicated via orthology, IEA based on elp-1 (Cel)
- capn9 (calpain 9): implicated via orthology, IEA based on clp-1 (Cel)
- ctss2.1 (cathepsin S, ortholog2, tandem duplicate 1): implicated via orthology, IEA based on Ctss (Mmu)
- dtnbb (dystrobrevin, beta b): implicated via orthology, IEA based on dyb-1 (Cel)
- cacna1sa (calcium voltage-gated channel subunit alpha1 Sa): implicated via orthology, IEA based on egl-19 (Cel)
- cacna1db (calcium voltage-gated channel subunit alpha1 Db): implicated via orthology, IEA based on egl-19 (Cel)
- kcnma1b (potassium calcium-activated channel subfamily M alpha 1b): implicated via orthology, IEA based on slo-1 (Cel)
